PMC10312668-media-4.xlsx-Control ROS Inhibitor-Unnamed 0 ROS1
Homo sapiens, Enrichr library Rummagene kinases

Study: PMC10312668
Set type: gene sets mined from supplementary tables of open-access papers
Resource: https://rummagene.com/

Genes (10):
ABCA4 CA2 CLIC6 HOXA9 MT1X MT2A SLC16A12 TCEAL5 TRABD2B TTR
